Organism: Homo sapiens
Source: Harmonizome dataset DisGeNET Gene-Disease Associations
Set type: disease
Association: gene-disease associations curated from genetic association studies
Measurement: genetic association by data aggregation from genome-wide association and other genetic association studies

Genes (30):
- RB1 (RB transcriptional corepressor 1)
- PIK3CA (phosphatidylinositol-4,5-bisphosphate 3-kinase catalytic subunit alpha)
- BCR (BCR activator of RhoGEF and GTPase)
- CD19 (CD19 molecule)
- ABL1 (ABL proto-oncogene 1, non-receptor tyrosine kinase)
- JAK2 (Janus kinase 2)
- SOAT1 (sterol O-acyltransferase 1)
- IL1RN (interleukin 1 receptor antagonist)
- PIK3CD (phosphatidylinositol-4,5-bisphosphate 3-kinase catalytic subunit delta)
- KCNK3 (potassium two pore domain channel subfamily K member 3)
- PDGFRB (platelet derived growth factor receptor beta)
- CRLF2 (cytokine receptor like factor 2)
- EBI3 (Epstein-Barr virus induced 3)
- PIK3CB (phosphatidylinositol-4,5-bisphosphate 3-kinase catalytic subunit beta)
- MAPK8 (mitogen-activated protein kinase 8)
- IKZF1 (IKAROS family zinc finger 1)
- OPN1SW (opsin 1, short wave sensitive)
- ATF7IP (activating transcription factor 7 interacting protein)
- MAP2K7 (mitogen-activated protein kinase kinase 7)
- PAX5 (paired box 5)
- JAK1 (Janus kinase 1)
- PIK3CG (phosphatidylinositol-4,5-bisphosphate 3-kinase catalytic subunit gamma)
- KIDINS220 (kinase D interacting substrate 220)
- EBF1 (EBF transcription factor 1)
- SSH1 (slingshot protein phosphatase 1)
- MTTP (microsomal triglyceride transfer protein)
- KMT2A (lysine methyltransferase 2A)
- ACTB (actin beta)
- IL18R1 (interleukin 18 receptor 1)
- GATA3 (GATA binding protein 3)

Set: Ph-Like Acute Lymphoblastic Leukemia
Link: https://www.disgenet.org/browser/0/1/0/C4054188
